Organism: Danio rerio
Source: singleCellBase
Tissue: Neural crest

Markers, PMID 31140974 (2):
aox5 bscl2l

Cell type: Xanthophores, Neural crest
Papers: Thyroid hormone regulates distinct paths to maturation in pigment cell lineages
